# Fluphenazine

Organism: Homo sapiens
Source: Harmonizome dataset CTD Gene-Chemical Interactions
Set type: chemical
Association: gene-chemical associations by manual literature curation
Measurement: association by literature curation

A member of the class of phenothiazines that is 10H-phenothiazine having a trifluoromethyl subsitituent at the 2-position and a 3-[4-(2-hydroxyethyl)piperazin-1-yl]propyl group at the N-10 position. (Chemical Entities of Biological Interest Ontology, CHEBI_5123)

Genes (14):
ALAD, AR, CAT, CYP2A6, CYP2C19, CYP2C9, CYP2E1, CYP3A4, DRD2, HTR2A, HTR2C, NGF, PRL, SLC22A2

Link: http://ctdbase.org/detail.go?type=chem&acc=D005476
